Organism: Rattus norvegicus
Source: miEAA, GO Annotations indirect mature

microRNAs (9):
rno-miR-195-5p, rno-miR-141-3p, rno-miR-34a-5p, rno-miR-146a-5p, rno-miR-133a-5p, rno-miR-30e-5p, rno-miR-21-5p, rno-miR-128-3p, rno-miR-132-3p

microRNA set: associative learning (GO:0008306)
